Organism: Danio rerio
Source: ZFIN single-gene phenotypes, by affected structure or process
Aspect: biological process

Genes whose perturbation gives this phenotype (6):
- extl3 (exostosin like glycosyltransferase 3): (disrupted) extl3<tm70g/tm70g> ZDB-PUB-100315-1
- lama1 (laminin subunit alpha 1): (process quality) lama1<tc248f/tc248f> ZDB-PUB-970210-35; (process quality) lama1<tv36/tv36> ZDB-PUB-970210-35; (process quality) lama1<tq210/tq210> ZDB-PUB-970210-35; 12 more
- lamb1a (laminin subunit beta 1a): (process quality) lamb1a<tp42/tp42> ZDB-PUB-970210-35; (process quality) lamb1a<tg210/tg210> ZDB-PUB-970210-35; (process quality) lamb1a<tx221/tx221> ZDB-PUB-970210-35; 4 more
- lamc1 (laminin subunit gamma 1): (process quality) lamc1<tf215b/tf215b> ZDB-PUB-970210-35; (process quality) lamc1<to216a/to216a> ZDB-PUB-970210-35; (process quality) lamc1<ts33a/ts33a> ZDB-PUB-970210-35; 6 more
- ndr2 (nodal-related 2): (process quality) ndr2<tf219/tf219> ZDB-PUB-970210-35; (process quality) ndr2<te262c/te262c> ZDB-PUB-970210-35
- robo2: (process quality) robo2<te378/te378> ZDB-PUB-970210-35; (disrupted) robo2<ti272z/ti272z> ZDB-PUB-100315-1; (process quality) robo2<te284/te284> ZDB-PUB-970210-35; 2 more

Phenotype: anterior/posterior axon guidance
The process in which the migration of an axon growth cone is directed to a specific target site along the anterior-posterior body axis in response to a combination of attractive and repulsive cues. The anterior-posterior axis is defined by a line that runs from the head or mouth of an organism to the tail or opposite end of the organism.
Identifier: GO:0033564
Synonyms: anterior-posterior axon guidance; anterior/posterior axon pathfinding
Parent terms: is a axon guidance
